Set: Uterine fibroid
Species: Homo sapiens
Database: Enrichr library Jensen DISEASES
Set type: genes associated with a disease
Resource: http://diseases.jensenlab.org/

Genes (30):
MED12, PLD5, CCDC57, RGS7, PGR, VCAN, IVL, ESR1, CPXCR1, FAM9A, HPSE2, ZSCAN12, GNRH1, LIFR-AS1, CCNB1IP1, TNRC6B, FAM241B, TGFB3, SFMBT2, TSC2, BET1L, BOD1, RAD51B, RB1, HMGA2,
PRDM10, S100A6, CHRAC1, HSA-MIR-4792, FH
